Gene list: HP_ABNORMAL_CIRCULATING_INTERLEUKIN_6_CONCENTRATION
Species: Homo sapiens
Database: MSigDB 2026.2.Hs, Human Phenotype Ontology
Description: Abnormal circulating interleukin 6 concentration. Any deviation from the normal range of the concentration of interleukin 6 (IL-6) in the blood circulation. [PMID:32235786]
Exact source: HP:6000441

Members (21):
- CBLB (Cbl proto-oncogene B)
- ELF4 (E74 like ETS transcription factor 4)
- HLA-B (major histocompatibility complex, class I, B)
- HLA-DRB1 (major histocompatibility complex, class II, DR beta 1)
- HMOX1 (heme oxygenase 1)
- IL6R (interleukin 6 receptor)
- LYN (LYN proto-oncogene, Src family tyrosine kinase)
- MEFV (MEFV innate immunity regulator, pyrin)
- OAS2 (2'-5'-oligoadenylate synthetase 2)
- OTULIN (OTU deubiquitinase with linear linkage specificity)
- P4HA2 (prolyl 4-hydroxylase subunit alpha 2)
- PLCG1 (phospholipase C gamma 1)
- PRF1 (perforin 1)
- PSMB8 (proteasome 20S subunit beta 8)
- PSMB9 (proteasome 20S subunit beta 9)
- PTPN22 (protein tyrosine phosphatase non-receptor type 22)
- PTPN6 (protein tyrosine phosphatase non-receptor type 6)
- SASH3 (SAM and SH3 domain containing 3)
- STX11 (syntaxin 11)
- STXBP2 (syntaxin binding protein 2)
- UNC13D (unc-13 homolog D)
